positive regulation of complement activation
Rattus norvegicus, Gene Ontology annotations

Any process that activates or increases the frequency, rate or extent of complement activation.

Identifier: GO:0045917
Synonyms: positive regulation of complement cascade; up regulation of complement activation; up-regulation of complement activation; upregulation of complement activation
Parent terms: is a positive regulation of immune effector process; is a positive regulation of humoral immune response; is a regulation of complement activation
Regulates: positively regulates complement activation
Child terms with annotated genes: positive regulation of activation of membrane attack complex (2); positive regulation of complement activation, alternative pathway (2); positive regulation of complement activation, classical pathway (1)
Aspect: biological process
Evidence codes: IDA direct assay; ISO sequence orthology

Genes annotated directly (5):
- Mbl2 (mannose binding lectin 2): involved in, IDA PMID:9920905
- Il1b (interleukin 1 beta): involved in, ISO
- Phb1 (prohibitin 1): involved in, ISO
- C6 (complement C6): involved in, ISO
- Cfhr1 (complement factor H-related 1): acts upstream of positive effect, ISO

Further genes annotated to more specific terms (3):
C3, Cfp, Trem2
